Compound: chlorpheniramine
Species: Homo sapiens
Database: DSigDB
Evidence: text mining of abstracts

Genes named with it (2):
- GALP (galanin like peptide): PMID 24565715, 24826012, 21056019, 24905294, 23902458, 24260733
- CPA1 (carboxypeptidase A1): PMID 22772356, 23598647, 22986235, 20850492, 24519129
